Organism: Rattus norvegicus
Source: Gene Ontology annotations
Aspect: molecular function
Evidence codes: IBA biological aspect of ancestor; IEA electronic annotation; ISO sequence orthology; ISS sequence or structural similarity

Genes annotated directly (1):
- Sgpl1 (sphingosine-1-phosphate lyase 1): enables, IEA; ISS; IBA; ISO

GO term: sphinganine-1-phosphate aldolase activity
Catalysis of the reaction: sphinganine 1-phosphate = phosphoethanolamine + palmitaldehyde.
Identifier: GO:0008117
Parent terms: is a aldehyde-lyase activity
